Organism: Homo sapiens
Source: PanelApp Australia gene panels (green: diagnostic grade; amber: borderline; red: low evidence)

Genes on the panel (6):
- CDKN1B (cyclin dependent kinase inhibitor 1B): green, (monoallelic; Tumor of parathyroid gland, MONDO:0021360; Multiple endocrine neoplasia type 4, MONDO:0012552)
- RET (ret proto-oncogene): green, (monoallelic; Tumor of parathyroid gland, MONDO:0021360; Multiple endocrine neoplasia type 2A, MONDO:0008234)
- CDC73 (cell division cycle 73): green, (monoallelic; Tumor of parathyroid gland, MONDO:0021360; Hyperparathyroidism 2 with jaw tumors, MONDO:0007768)
- GCM2 (GCM transcription factor 2): green, (monoallelic; Tumor of parathyroid gland, MONDO:0021360; Hyperparathyroidism 4, MONDO:0024570)
- CASR (calcium sensing receptor): green, (monoallelic; Tumor of parathyroid gland, MONDO:0021360; Familial hypocalciuric hypercalcemia 1, MONDO:0007791)
- MEN1 (menin 1): green, (monoallelic; Tumor of parathyroid gland, MONDO:0021360; Multiple endocrine neoplasia type 1, MONDO:0007540)

Panel: Parathyroid Tumour
This panel contains genes associated with parathyroid tumour. Only ‘Green’ genes should be tested and analysed for clinical testing, as they have sufficient peer-reviewed published evidence of association with parathyroid tumour and are clinically actionable for diagnostic and/or predictive genetic testing. Ensure testing includes copy number variant (CNV) analysis, as CNVs contribute to a clinically significant proportion of pathogenic variants associated with familial risk of cancer. This panel has been compared against the Genomics England PanelApp and aligned with any assessments by ClinGen. This panel has been developed under the guidance of experts in cancer genetics (Dr Helen Mar Fan and Dr Nicola Poplawski).
Parent terms: is a Cancer Predisposition
